Set: IGHM
Species: Homo sapiens
Database: Enrichr library Enrichr Submissions TF-Gene Coocurrence
Set type: genes that most often occur with a transcription factor in gene lists submitted by users
Resource: http://amp.pharm.mssm.edu/Enrichr

Genes (299):
A2M ACP5 ACTB ACTN1 AEBP1 AHNAK AIF1 ALDH1A1 ALOX5AP ANPEP ANXA1 ANXA2 APOC1 APOD APOE ARHGAP15 ARHGDIB AURKB B2M BANK1 BASP1 BGN BHLHE40 BIRC3 BLNK
BST2 C1QA C1QB C1QC C3 C3AR1 CA2 CAPG CASP1 CCL2 CCL4 CCL5 CCND2 CCR2 CCR7 CD14 CD163 CD180 CD19 CD2 CD22 CD24 CD27 CD36 CD37
CD38 CD3D CD44 CD48 CD52 CD53 CD55 CD69 CD72 CD74 CD79A CD79B CD84 CD86 CDKN1A CFB CFD CFH CLEC7A CLU COL1A1 COL1A2 COL3A1 COL6A3 CORO1A
COTL1 CP CPA4 CRIP1 CSF1R CSF2RB CST7 CSTB CTSB CTSC CTSD CTSH CTSS CX3CR1 CXCL1 CXCL10 CXCL12 CXCL13 CXCL9 CXCR4 CYBB CYTH4 CYTIP DCN DDIT4
DDR2 DLC1 DOCK2 DPP4 DUSP1 DUSP6 EGR1 EVI2A F13A1 FABP4 FABP5 FCER1G FCGR2B FCMR FGL2 FKBP5 FLNA FMO4 FN1 FOS FOSB FYB1 GBP2 GBP4 GBP5
GIMAP4 GLUL GPNMB GPR183 GPX3 GRN GSN GZMA GZMB H1-2 HBB HCK HCLS1 HLADPA1 HLADQA1 HLADQB1 HLADRA HMOX1 HOOK3 HPGD HSP90B1 HSPB1 ICAM1 IFI27 IFI30
IFI44 IFIT1 IFIT3 IFITM1 IFITM3 IGF1 IGFBP3 IGHA1 IGHD IGHG1 IGHG3 IGKC IGKV4-1 IKZF1 IL10RA IL1B IL2RB IL2RG IL7R IRF4 IRF8 ISG15 ISG20 ITGA4 ITGAL
ITGAM ITGB2 ITM2A ITM2C JCHAIN JUN KLF4 LAIR1 LAPTM5 LCK LCN2 LCP1 LCP2 LGALS1 LGALS3 LGALS3BP LGMN LPL LSP1 LST1 LTB LTF LUM LY86 LYN
LYZ MAFB MARCKS MEF2C MME MMP9 MNDA MPEG1 MRC1 MRTFA MS4A1 MS4A7 MSN MT2A MX1 MYO1F MZB1 NAMPT NCF2 NCF4 NCKAP1L NCOA3 NFKBIA NKG7 PCDHB16
PECAM1 PKM PLA2G7 PLAC8 PLEK POSTN POU2AF1 PRG2 PRKCB PSMA7 PSMB8 PSMB9 PTGDS PTP4A3 PTPRC PXDN RAC2 RASSF2 RGS1 RGS18 RGS2 RIPOR2 RNASE6 RRM2 RSAD2
S100A10 S100A4 S100A6 S100A8 S100A9 SAMSN1 SASH3 SELL SERPINA1 SERPINE1 SERPINF1 SERPING1 SGK1 SLA SLAMF7 SLPI SPARC SPP1 SRGN STAT1 STOM SYK TAGLN2 TENT5C TFRC
TGFBI TGM2 THBS1 THEMIS2 TIMP1 TINAGL1 TLR2 TNC TNFAIP2 TNFAIP3 TNFRSF1B TNFSF10 TOP2A TRAC TRAF3 TSC22D3 TXNIP TYROBP UCP2 VCAM1 VCAN VIM XAF1 ZFP36
